Organism: Homo sapiens
Source: Harmonizome dataset Pathway Commons Protein-Protein Interactions
Set type: interacting protein
Association: protein-protein associations from low-throughput or high-throughput protein-protein interaction data
Measurement: association by data aggregation

Genes (5):
- APH1A (aph-1A gamma-secretase subunit)
- EP300 (EP300 lysine acetyltransferase)
- HNF4A (hepatocyte nuclear factor 4 alpha)
- MPL (MPL proto-oncogene, thrombopoietin receptor)
- NUMBL (NUMB like endocytic adaptor protein)

Gene set: THPO
thrombopoietin. Megakaryocytopoiesis is the cellular development process that leads to platelet production. The main functional protein encoded by this gene is a humoral growth factor that is necessary for megakaryocyte proliferation and maturation, as well as for thrombopoiesis. This protein is the ligand for MLP/C_MPL, the product of myeloproliferative leukemia virus oncogene. Mutations in this gene are the cause of thrombocythemia 1. Alternative promoter usage and differential splicing result in multiple transcript variants differing in the 5' UTR and/or coding region. Multiple AUG codons upstream of the main open reading frame (ORF) have been identified, and these upstream AUGs inhibit translation of the main ORF at different extent. [provided by RefSeq, Feb 2014] (NCBI Entrez Gene Database, 7066)
Link: http://www.ncbi.nlm.nih.gov/gene/7066
